Transcription factor: FOSL1 (FOS like 1, AP-1 transcription factor subunit)
Species: Homo sapiens
Database: ChEA3 tissue library, all tissues
Content: genes co-expressed with the factor in samples of this tissue

Co-expressed genes (300):
HMGA1, TNFRSF12A, EPHA2, LMNA, NT5E, PHLDA2, S100A16, PXN, DRAP1, CAPN2, ITGA3, CAVIN3, NIBAN2, ACTN1, MYOF, FKBP1A, PKM, XAGE1A, SLCO4A1, MYEOV, BCAR3, COL13A1, ACTN4, PLP2, CCND1,
LRRC59, SYDE1, XAGE1B, PLAU, LGALS1, CAV1, PSMD2, CDCP1, EIF6, TPM4, RIN1, CCN1, DAP, MSMP, PLIN3, TPD52L2, PPP1R14B, CD151, CCDC9B, RHOC, PYGB, PLEK2, S100A6, DKK1, IRAK1,
ITGB1, TUBB6, WDR1, FLII, CDC42EP2, TRAM2, NCEH1, CST1, MYO1C, PVR, CST2, EXT1, EHD2, FRMD6, IGFBP6, SHC1, APCDD1L, ITPR3, F2RL1, C19orf33, CCDC85B, PDLIM4, PRSS23, RAB1B, VEGFC,
ANLN, NACC1, FZD8, RPS6KA4, CFL1, SLC52A2, CDC42EP1, RAB11FIP5, ASPH, NHERF2, CRTAP, PHLDA1, RAB34, RNH1, RANGAP1, LMNB2, ADORA2B, CAVIN1, GIPC1, PDLIM7, C11orf68, KIRREL1, SLC20A1, SPRY4, ADRM1,
LASP1, FOXM1, PALM2AKAP2, SMTN, ZYX, ELK3, VIM, CAPNS1, HPCAL1, IGFBP4, EIF5A, PTTG1IP, FOXD1, ZDHHC5, ERRFI1, PFKP, SPANXB1, SEC61A1, MET, SLC39A13, CST4, TCF19, CDC37, S100A3, TSPAN4,
CEP55, SZRD1, MARCHF4, LDHA, RGP1, AKT1S1, MTCH1, DPP9, HM13, UAP1, ARHGAP29, ANXA2, NRP1, TUBB4B, PLEC, TMEM158, BCL9L, TK1, EIF4G1, CENPB, NPAS2, SDC4, CAV2, CD59, MYDGF,
BCAR1, HMGA1P1, TMEM109, SHB, DVL1, INF2, PLOD3, BCL2L1, CLIC1, TAX1BP3, FADD, GANAB, LOXL2, TGFB1I1, HBEGF, FLNA, SLC16A3, MPRIP, MYH9, GNG12, ADAM15, ANKRD52, MMP14, TOMM34, ADAM9,
PLOD1, WNT5B, PHF19, KIFC1, AP2S1, SURF4, CTNNAL1, DCBLD2, LGALS3BP, NCLN, TBC1D2, AP1S1, YKT6, SQSTM1, ANXA5, KIFC3, SLC4A2, ITGA2, ATAD3A, RRAS, SMAD3, S100A11, DNMBP, POFUT1, FOXL1,
EHD4, GAPDH, CDC20, OSMR, TXNRD1, MICAL2, TMED9, TGM2, S100A10, SRPX, PKN1, CRIM1, IQGAP3, IFRD2, CKAP4, CCDC86, PARVA, STEAP3, EMP3, GAS6, C11orf24, UBTD1, UBE2Z, SLC39A7, TOR4A,
UCN2, FGFRL1, TRNP1, VARS1, AP2M1, HGS, SLC27A4, MAPKAP1, KDELR2, SPANXC, FLNB, SLC10A3, CCDC124, CLCF1, ARSJ, EMP1, TPX2, TRIP10, PHC2, BDNF, AJUBA, KLF16, TMEM184B, SDF4, CALR,
SLC35B2, RIC8A, PRNP, TNFRSF21, SCAF1, ICMT, PLCD3, ABLIM3, PTBP1, AFAP1, CYC1, HAS3, NME2, PPARD, SYNJ2, CAPN1, LDLR, TFE3, PRELID1, MELTF, CLPTM1, HDLBP, MICALL1, VCL, RAB35,
GALNT2, ADRA1B, EVA1A, S100A13, SPR, FLOT1, SNRPB, SRXN1, GET3, RBM42, DAPK3, FOXC2, CLTB, IRS1, TAGLN2, SART1, TMEM171, SHCBP1, SLC43A3, BSG, HSF1, MGAT4B, UBE2S, EVC, PNPLA6
